Organism: Arabidopsis thaliana
Source: Gene Ontology annotations
Aspect: biological process
Evidence codes: IBA biological aspect of ancestor; IDA direct assay; IEA electronic annotation; IMP mutant phenotype; TAS traceable author statement

Genes annotated directly (17):
- PSAG (photosystem I subunit G): acts upstream of or within, IMP PMID:11707465; IMP PMID:16045770 | involved in, IBA
- HCEF1 (high cyclic electron flow 1): acts upstream of or within, IMP PMID:20081115
- NDF5 (NDH-dependent cyclic electron flow 5): acts upstream of or within, IMP PMID:19122188
- PnsB3 (NDH-dependent cyclic electron flow 1): acts upstream of or within, IMP PMID:18785996
- ATPD (F-type H+-transporting ATPase subunit delta): acts upstream of or within, IMP PMID:12970486 | involved in, IBA
- psaC (photosystem I subunit VII): involved in, IEA
- PnsB1 (NDH-dependent cyclic electron flow 1): acts upstream of or within, IMP PMID:18785996 | involved in, IEA; IBA
- PGRL1B (PGR5-like B): involved in, IEA; IBA
- PSAK (photosystem I subunit K): involved in, IBA
- AT5G59400 (PGR5-like A protein): involved in, IEA; IBA
- CRR3 (chlororespiratory reduction 3): acts upstream of or within, TAS PMID:17041026 | involved in, IEA
- PSI-P (photosystem I P subunit): acts upstream of or within, IDA PMID:16109415
- NdhL (inorganic carbon transport protein-like protein): acts upstream of or within, TAS PMID:18388109
- PGR5 (proton gradient regulation 5): acts upstream of or within, IMP PMID:12176323; IMP PMID:18243102 | involved in, IEA; IBA
- PnsB2 (NDH-dependent cyclic electron flow 1): acts upstream of or within, IMP PMID:18785996 | involved in, IMP PMID:18785996
- PGR5-LIKE A (PGR5-LIKE A): involved in, IMP PMID:23290914; IEA; IBA
- PnsB4 (NDH dependent flow 6): acts upstream of or within, TAS PMID:18535009 | involved in, IEA

GO term: photosynthetic electron transport in photosystem I
A photosynthetic electron transport chain in which electrons move from the primary electron acceptor (Quinone, X) through a chain of electron transport molecules in the thylakoid membrane until they reach ferredoxin which passes the electron to the ultimate electron acceptor; NADP.
Identifier: GO:0009773
Synonyms: photosynthetic NADP+ reduction
Parent terms: is a photosynthetic electron transport chain
